Pathway: bupranolol pharmacodynamics pathway
Species: Homo sapiens
Database: Rat Genome Database Pathway Ontology annotations
Description: The pathway of buopranolol-target interaction and of the biochemical or physiological responses to drug. The drug is non-selective blocker of adrenergic receptor beta. Genetic variations can cause differences in the response of the organism to the drug.
Identifier: PW:0002136
Parent terms: is a bupranolol drug pathway
Evidence codes: EXP inferred from experiment

Genes annotated directly: EXP from SMPDB (60):
- KCNJ5 (potassium inwardly rectifying channel subfamily J member 5)
- KCNE2 (potassium voltage-gated channel subfamily E regulatory subunit 2)
- ATP1A2 (ATPase Na+/K+ transporting subunit alpha 2)
- KCNJ8 (potassium inwardly rectifying channel subfamily J member 8)
- KCNE1 (potassium voltage-gated channel subfamily E regulatory subunit 1)
- ATP1A1 (ATPase Na+/K+ transporting subunit alpha 1)
- TNNC1 (troponin C1, slow skeletal and cardiac type)
- CACNA1G (calcium voltage-gated channel subunit alpha1 G)
- KCNK1 (potassium two pore domain channel subfamily K member 1)
- CHRM2 (cholinergic receptor muscarinic 2)
- FXYD2 (FXYD domain containing ion transport regulator 2)
- ATP1B3 (ATPase Na+/K+ transporting subunit beta 3)
- SNTB1 (syntrophin beta 1)
- MYLK (myosin light chain kinase)
- TPM1 (tropomyosin 1)
- ATP1A3 (ATPase Na+/K+ transporting subunit alpha 3)
- TNNI1 (troponin I1, slow skeletal type)
- CACNB1 (calcium voltage-gated channel auxiliary subunit beta 1)
- PRKACA (protein kinase cAMP-activated catalytic subunit alpha)
- TNNI3 (troponin I3, cardiac type)
- ATP1A4 (ATPase Na+/K+ transporting subunit alpha 4)
- CACNA2D2 (calcium voltage-gated channel auxiliary subunit alpha2delta 2)
- ATP2A2 (ATPase sarcoplasmic/endoplasmic reticulum Ca2+ transporting 2)
- CACNA1C (calcium voltage-gated channel subunit alpha1 C)
- HCN4 (hyperpolarization activated cyclic nucleotide gated potassium channel 4)
- RYR2 (ryanodine receptor 2)
- ATP1B2 (ATPase Na+/K+ transporting subunit beta 2)
- PLCB1 (phospholipase C beta 1)
- AGTR1 (angiotensin II receptor type 1)
- CALM1 (calmodulin 1)
- ATP1B4 (ATPase Na+/K+ transporting family member beta 4)
- TPM2 (tropomyosin 2)
- KCNJ3 (potassium inwardly rectifying channel subfamily J member 3)
- PRKAR1A (protein kinase cAMP-dependent type I regulatory subunit alpha)
- DLG1 (discs large MAGUK scaffold protein 1)
- KCNJ11 (potassium inwardly rectifying channel subfamily J member 11)
- ATP1B1 (ATPase Na+/K+ transporting subunit beta 1)
- SCN5A (sodium voltage-gated channel alpha subunit 5)
- ABCC9 (ATP binding cassette subfamily C member 9)
- TNNT3 (troponin T3, fast skeletal type)
- TNNI2 (troponin I2, fast skeletal type)
- SLC8A1 (solute carrier family 8 member A1)
- SNTB2 (syntrophin beta 2)
- TNNT1 (troponin T1, slow skeletal type)
- ITPR1 (inositol 1,4,5-trisphosphate receptor type 1)
- KCNA5 (potassium voltage-gated channel subfamily A member 5)
- KCNH2 (potassium voltage-gated channel subfamily H member 2)
- TNNC2 (troponin C2, fast skeletal type)
- KCNJ2 (potassium inwardly rectifying channel subfamily J member 2)
- TNNT2 (troponin T2, cardiac type)
- ABCC8 (ATP binding cassette subfamily C member 8)
- KCNIP2 (potassium voltage-gated channel interacting protein 2)
- PLN (phospholamban)
- ADRB1 (adrenoceptor beta 1)
- KCNQ1 (potassium voltage-gated channel subfamily Q member 1)
- SNTA1 (syntrophin alpha 1)
- CACNA1H (calcium voltage-gated channel subunit alpha1 H)
- ALG10B (ALG10 alpha-1,2-glucosyltransferase B)
- KCNJ4 (potassium inwardly rectifying channel subfamily J member 4)
- KCND3 (potassium voltage-gated channel subfamily D member 3)
